Set: GANC
Species: Homo sapiens
Database: Harmonizome dataset Pathway Commons Protein-Protein Interactions
Description: glucosidase, alpha; neutral C. Glycosyl hydrolase enzymes hydrolyse the glycosidic bond between two or more carbohydrates, or between a carbohydrate and a non-carbohydrate moiety. This gene encodes a member of glycosyl hydrolases family 31. This enzyme hydrolyses terminal, non-reducing 1,4-linked alpha-D-glucose residues and releases alpha-D-glucose. This is a key enzyme in glycogen metabolism and its gene localizes to a chromosomal region (15q15) that is associated with susceptibility to diabetes. Alternative splicing results in multiple transcript variants encoding different isoforms. [provided by RefSeq, Aug 2014] (NCBI Entrez Gene Database, 2595)
Link: http://www.ncbi.nlm.nih.gov/gene/2595
Set type: interacting protein
Association: protein-protein associations from low-throughput or high-throughput protein-protein interaction data
Measurement: association by data aggregation

Genes (1):
- UBC (ubiquitin C)
